embryonic blood vessel endothelial progenitor cell
Danio rerio, Alliance of Genome Resources curated wild-type expression

An endothelial progenitor cell that participates in angiogenesis during development.

Identifier: ZFA:0005773
Parent terms: is a mesodermal cell
Aspect: zebrafish anatomy

Genes expressed here (3):
- cdh5 (cadherin 5): (Segmentation:14-19 somites, RNA in situ) PMID:30953479
- kdrl (kinase insert domain receptor like): (Segmentation:14-19 somites, RNA in situ) PMID:22921365; (Segmentation:14-19 somites, RNA in situ) PMID:30953479
- etsrp (ETS1-related protein): (Segmentation:14-19 somites, RNA in situ) PMID:31705559
